# stem cell division

Organism: Homo sapiens
Source: Gene Ontology annotations
Aspect: biological process
Evidence codes: IDA direct assay; IEA electronic annotation; ISS sequence or structural similarity

The self-renewing division of a stem cell. A stem cell is an undifferentiated cell, in the embryo or adult, that can undergo unlimited division and give rise to one or several different cell types.

Genes annotated directly (6):
- CUL3 (cullin 3): involved in, ISS; IEA
- ESRRB (estrogen related receptor beta): involved in, ISS
- GNL3 (G protein nucleolar 3): involved in, IDA PMID:25522312
- LIF (LIF interleukin 6 family cytokine): involved in, IEA
- PAFAH1B1 (platelet activating factor acetylhydrolase 1b regulatory subunit 1): involved in, IEA
- WWTR1 (WW domain containing transcription regulator 1): involved in, IDA PMID:18568018

Further genes annotated to more specific terms (7):
- ING2 (inhibitor of growth family member 2)
- TGFB2 (transforming growth factor beta 2)
- TDRD12 (tudor domain containing 12)
- ZFP36L2 (ZFP36 like 2 zinc finger CCCH-type)
- CDKN2A (cyclin dependent kinase inhibitor 2A)
- POFUT3 (protein O-fucosyltransferase 3)
- FUT9 (fucosyltransferase 9)

Identifier: GO:0017145
Synonyms: stem cell renewal
Parent terms: is a cell division
Child terms with annotated genes: germ-line stem cell division (2); somatic stem cell division (5); asymmetric stem cell division (1)
